GO term: tetrahydrofolylpolyglutamate synthase activity
Species: Escherichia coli K-12
Database: Gene Ontology annotations
Description: Catalysis of the reaction: ATP + tetrahydrofolyl-(Glu)(n) + L-glutamate = ADP + phosphate + tetrahydrofolyl-(Glu)(n+1).
Identifier: GO:0004326
Synonyms: folylpolyglutamate synthase activity
Parent terms: is a acid-amino acid ligase activity
Aspect: molecular function
Evidence codes: EXP inferred from experiment; IBA biological aspect of ancestor; IDA direct assay; IEA electronic annotation

Genes annotated directly (1):
- folC (bifunctional folylpolyglutamate synthetase/dihydrofolate synthetase): enables, EXP PMID:18232714; IDA PMID:2985605; IEA; IBA
